# Recognition of DNA damage by PCNA-containing replication complex

Organism: Homo sapiens
Source: miEAA, miRPathDB Reactome mature

microRNAs (11):
- hsa-miR-301b-3p
- hsa-miR-3666
- hsa-miR-130a-3p
- hsa-miR-130b-3p
- hsa-miR-454-3p
- hsa-miR-193b-3p
- hsa-miR-4295
- hsa-miR-653-5p
- hsa-miR-615-3p
- hsa-miR-301a-3p
- hsa-miR-6716-5p
